Organism: Homo sapiens
Source: TFLink, small-scale evidence

Targets (4):
- CD44 (CD44 molecule (IN blood group)): inferred by curator [TRRUST]; PMID 14604992, 29087512
- EN2 (engrailed homeobox 2): inferred by curator [IntAct_via_DoRothEA]; PMID 14609955, 24234451
- CDKN2A (cyclin dependent kinase inhibitor 2A): inferred by curator [TRRUST]; PMID 14604992, 29087512
- EN1 (engrailed homeobox 1): inferred by curator [IntAct_via_DoRothEA]; PMID 14609955, 24234451

Transcription factor: SMARCA1 (SNF2 related chromatin remodeling ATPase 1)
